# PMC7040165 F2

Organism: Homo sapiens
Source: Enrichr library PFOCR Pathways 2023
Set type: genes read from a pathway figure of a published paper
Resource: https://pfocr.wikipathways.org/

Genes (9):
- BMP4 (bone morphogenetic protein 4)
- SOX17 (SRY-box transcription factor 17)
- KLF4 (KLF transcription factor 4)
- LIF (LIF interleukin 6 family cytokine)
- NANOG (Nanog homeobox)
- MYC (MYC proto-oncogene, bHLH transcription factor)
- LEFTY2 (left-right determination factor 2)
- FGF2 (fibroblast growth factor 2)
- SOX2 (SRY-box transcription factor 2)

Study: PMC7040165
